Organism: Homo sapiens
Source: Probes & Drugs

Targets (4):
- CBFB (core-binding factor subunit beta): biochemical pActivity 5.54
- METAP1 (methionyl aminopeptidase 1): biochemical pActivity 4.49
- METAP2 (methionyl aminopeptidase 2): cellular pActivity 5.11
- SGSM3 (small G protein signaling modulator 3): biochemical pActivity 5.68

Compound: ecMetAP-IN-1
